Gene list: Rosuvastatin
Species: Homo sapiens
Database: Enrichr library MAGMA Drugs and Diseases
Set type: genes mapped to variants associated with a trait
Resource: https://github.com/nybell/drugsets/tree/main/DATA/GENESETS

Genes (13):
- ABCB11 (ATP binding cassette subfamily B member 11)
- ABCC2 (ATP binding cassette subfamily C member 2)
- ABCG2 (ATP binding cassette subfamily G member 2 (JR blood group))
- COQ2 (coenzyme Q2, polyprenyltransferase)
- CRP (C-reactive protein)
- CYP3A5 (cytochrome P450 family 3 subfamily A member 5)
- FMO3 (flavin containing dimethylaniline monoxygenase 3)
- HLA-DRB1 (major histocompatibility complex, class II, DR beta 1)
- HMGCR (3-hydroxy-3-methylglutaryl-CoA reductase)
- KIF6 (kinesin family member 6)
- SLCO1B1 (solute carrier organic anion transporter family member 1B1)
- SLCO1B3 (solute carrier organic anion transporter family member 1B3)
- SLCO2B1 (solute carrier organic anion transporter family member 2B1)
